# polyubiquitin modification-dependent protein binding

Organism: Caenorhabditis elegans
Source: Gene Ontology annotations
Aspect: molecular function
Evidence codes: IBA biological aspect of ancestor; IEA electronic annotation

Binding to a protein upon poly-ubiquitination of the target protein.

Genes annotated directly (1):
- rad-23 (UV excision repair protein RAD23): enables, IBA; IEA

Genes annotated directly: enables, IBA (9):
- cdc-48.1 (Transitional endoplasmic reticulum ATPase homolog 1)
- cdc-48.2 (Transitional endoplasmic reticulum ATPase homolog 2)
- F49C12.9 (UBA domain-containing protein)
- npl-4.1 (Nuclear protein localization protein 4 homolog 1)
- npl-4.2 (Nuclear protein localization protein 4 homolog 2)
- rpn-10 (26S proteasome non-ATPase regulatory subunit 4)
- ubql-1 (Ubiquilin)
- ufd-1 (Ubiquitin fusion degradation protein 1 homolog)
- ZK688.5 (Ubiquitin-like domain-containing protein)

Further genes annotated to more specific terms (10):
gldi-4, sqst-1, sqst-2, sqst-3, sqst-4, sqst-5, ubxn-1, ubxn-2, ubxn-3, Y55F3AM.9

Identifier: GO:0031593
Parent terms: is a modification-dependent protein binding
Child terms with annotated genes: K48-linked polyubiquitin modification-dependent protein binding (4); K63-linked polyubiquitin modification-dependent protein binding (6)
